Organism: Homo sapiens
Source: Human Phenotype Ontology gene annotations

Genes with this phenotype in their diseases (1):
- SLC4A1 (solute carrier family 4 member 1 (Diego blood group)): renal tubular acidosis, distal, 4, with hemolytic anemia (OMIM:611590)

Phenotype: Isothenuria
Inability of the kidneys to produce either concentrated or dilute urine.
Identifier: HP:0030036
Parent terms: is a Abnormal renal physiology
